Organism: Homo sapiens
Source: miEAA, miRPathDB GO Molecular function mature

microRNAs (1):
- hsa-miR-185-5p

microRNA set: calmodulin-dependent protein kinase activity
